MAPROTILINE HYDROCHLORIDE
Homo sapiens, Harmonizome dataset DGIdb Drug Targets 2026

Link: https://dgidb.org/results?searchType=drug&searchTerms=MAPROTILINE HYDROCHLORIDE
Set type: drug
Association: protein-drug associations by data aggregation and curation
Measurement: association by data aggregation

Genes (7):
- SLC6A2 (solute carrier family 6 member 2)
- KCNH2 (potassium voltage-gated channel subfamily H member 2)
- IDH1 (isocitrate dehydrogenase (NADP(+)) 1)
- CYP2D6 (cytochrome P450 family 2 subfamily D member 6 (gene/pseudogene))
- EHMT2 (euchromatic histone lysine methyltransferase 2)
- CYP3A4 (cytochrome P450 family 3 subfamily A member 4)
- AR (androgen receptor)
